# Alcohol or Other Drugs use

Organism: Homo sapiens
Source: DisGeNET, all sources
Class: Mental or Behavioral Dysfunction

Score 0.3 or more (1):
- HOMER1 (homer scaffold protein 1)

Score below 0.1, mostly text-mined (107):
DRD4, SLC6A4, DRD2, GABRA2, WASF2, MAOA, OXTR, WASF1, AGRP, ALDH2, CHRNA5, CLTA, COMT, ACE, GAD1, GUCY2D, ABCB1, PTPRC, SLC6A3, ARTN, BAG3, WASF3, ACACA, ACAT1, ADRA2A,
ALB, APOE, ARSD, AVP, BMP2, BMP4, CALM1, CALM2, CALM3, CDH1, CHRM2, CHRM5, CHRNA3, CHRNB4, COL9A1, CSE1L, CTAA1, CTNND1, EXT1, FAAH, FAT1, GABRA6, GFER, GH1, GJA1,
GNB1, NRG1, KRT7, LNPEP, LTA, SMAD7, MAS1, MAT1A, NCAM1, NOTCH1, OGN, OPRM1, PDE4B, SERPINB6, SERPINF2, PTGS2, SGCA, SGSH, SLC6A2, SMS, SNAP25, TAL1, WAS, BSND, PICALM,
NR1I2, SPAG9, HACD1, MTA2, NTN1, BCAR1, HERPUD1, BMS1, SNAP91, CAP1, SORBS1, JTB, WWC1, BRD4, ARL2BP, GREM1, SCLY, FBLIM1, SDHAF2, GOPC, NBEAL1, PANK2, UTP23, RHPN2, SLCO6A1,
ASPRV1, CADM2, ARSI, GSTK1, A2ML1, PSS, TMX2-CTNND1

UMLS: C0237123
